# Esthesioneuroblastoma

Organism: Homo sapiens
Source: Enrichr library Rare Diseases GeneRIF ARCHS4 Predictions
Set type: genes associated with a disease
Resource: https://www.ncbi.nlm.nih.gov/gene/about-generif

Genes (200):
PCGF2, SALL2, LRP2, TPBG, JAM3, DCHS1, FLRT3, SEMA6A, ADGRL2, DVL3, NELL2, PRSS8, MARCKSL1, LGALS4, ASPM, PSRC1, DAB2IP, MACROH2A2, SALL1, CELSR2, TOX3, KHDRBS1, MAGED1, POU3F4, HOXB1,
CDH17, CNN3, SEPTIN2, ZMYM3, TENM3, BCL9, IGF2BP1, FAM171A1, SETBP1, TUBB, STOX2, TRAF4, LMX1A, CTNND1, SRGAP3, KIF4A, SLC39A5, ZNF664, SOX2, HNRNPA3, CRB2, FABP1, NTN1, DDR1, WASF3,
FOXA2, HNRNPA1, PTPRF, COL4A5, SNCAIP, CKAP5, PRTG, PLXNB1, LRP4, ZNF618, CHD7, DLL1, SLC6A8, NOVA2, NONO, MYH10, FIGN, DHX40, CAPN5, SDK1, FOXP4, DCAF7, PTN, PTPRS, CELSR3,
CACNG7, CBX1, TNPO2, IRX2, CNTFR, CASK, SDK2, PFN2, PTCH1, EXOC5, PRAG1, CBX5, RCOR2, MAGI1, FGFBP3, PRRC2B, NKAIN3, GNA11, ZNF423, NES, HNRNPA0, GOLM1, COL4A6, GPM6B, FBN3,
AFDN, EPCAM, MDK, ASCL1, PKDCC, C14orf132, IGFBPL1, QKI, HSD11B2, ILF3, ACVR1B, LRRN1, VAV2, SOX9, SOX21, CKB, EPS8L3, ZNF462, PHGR1, ITM2C, WLS, EDNRB, TTYH1, LLGL1, CLDN5,
FZD3, NIPSNAP1, PCBP4, KIF1B, RGMA, SLIT2, DPYSL5, SHROOM3, CHD4, ARID1A, CRISPLD1, KIF21A, CDH2, CACHD1, RFX4, IGDCC3, NUSAP1, EFS, ZNF532, TEAD2, VIL1, JAG1, NR2F1, B4GALNT4, ROBO1,
MMP15, SOX1, WNK2, NLGN2, TSPAN11, NSD2, SFTA3, HNRNPK, EPHB2, SREBF2, MID1, GREB1L, ILDR2, MPDZ, MEST, ADAMTS7, CDC42EP4, LRIG1, TMEM47, ZNRF3, TCF3, TCF12, RND2, CDX1, KIF15,
TLE1, RCN2, NUDT11, DYNC1LI2, SEMA5B, HEPH, TSPAN3, RALGPS1, TMEM98, INAVA, MYEF2, TMEFF1, AUTS2, ENTPD8, CDO1, VANGL2, DBN1, DTX4, NAV2, MAGED4B, SMO, FGFR2, GTF2I, AGAP1, NEO1
